Organism: Homo sapiens
Source: miEAA, miRTarBase mature

microRNAs (6):
hsa-let-7e-5p, hsa-miR-423-5p, hsa-miR-135b-5p, hsa-miR-26b-5p, hsa-miR-484, hsa-miR-30c-5p

microRNA set: MTCH2
